Organism: Homo sapiens
Source: Gene Ontology annotations
Aspect: biological process
Evidence codes: IEA electronic annotation; ISS sequence or structural similarity

Genes annotated directly (3):
- WNT7B (Wnt family member 7B): involved in, ISS
- IGF2 (insulin like growth factor 2): involved in, ISS; IEA
- ZNF568 (zinc finger protein 568): involved in, ISS

Further genes annotated to more specific terms (3):
- BMP5 (bone morphogenetic protein 5)
- BMP7 (bone morphogenetic protein 7)
- FGFR2 (fibroblast growth factor receptor 2)

GO term: embryonic placenta morphogenesis
The process in which the embryonic placenta is generated and organized.
Identifier: GO:0060669
Parent terms: is a embryonic morphogenesis; part of embryonic placenta development
Child terms with annotated genes: labyrinthine layer morphogenesis (4)
